# mucopolysaccharidosis IV

Organism: Rattus norvegicus
Source: Rat Genome Database disease ontology annotations
Evidence codes: ISO sequence orthology; ISS sequence or structural similarity

A mucopolysaccharidosis characterized by a deficiency of the lysosomal enzymes galactose 6-sulfate sulfatase (Type A) or beta-galactosidase (Type B) needed to break down the keratan sulfate sugar chain.

Genes annotated directly (3):
- Ccl11 (C-C motif chemokine ligand 11): ISO PMID:22176730
- Glb1 (galactosidase, beta 1): ISO PMID:11511921; ISO PMID:19091613; ISO from CTD PMID:1928092
- Galns (galactosamine (N-acetyl)-6-sulfatase): ISO from CTD; ISO from ClinVar PMID:10814710; ISS from MouseDO

Identifier: DOID:12804
Synonyms: deficiency of chondroitinsulphatase; deficiency of N-acetylgalactosamine-6-sulphatase; eccentro osteochondrodysplasia; eccentroosteochondrodysplasia; Eccentroosteochondrodysplasias; eccentro-osteochondrodysplasias
Parent terms: is a mucopolysaccharidosis
Child terms with annotated genes: mucopolysaccharidosis IVA (1); mucopolysaccharidosis type IVB (1)
